# S-formylglutathione hydrolase activity

Organism: Xenopus laevis
Source: Gene Ontology annotations
Aspect: molecular function
Evidence codes: IEA electronic annotation

Catalysis of the reaction: S-formylglutathione + H2O = formate + glutathione + H+.

Genes annotated directly (2):
- esd.L (esterase D L homeolog): enables, IEA
- esd.S (esterase D S homeolog): enables, IEA

Identifier: GO:0018738
Parent terms: is a thiolester hydrolase activity
